Organism: Escherichia coli K-12
Source: Gene Ontology annotations
Aspect: biological process
Evidence codes: IBA biological aspect of ancestor; IEA electronic annotation; IEP expression pattern; IMP mutant phenotype

Genes annotated directly (3):
- cynS (cyanase): acts upstream of or within, IMP PMID:3309165 | involved in, IEA; IBA
- cynT (carbonic anhydrase 1): acts upstream of or within, IMP PMID:8444806 | involved in, IBA
- cynX: acts upstream of or within, IEP PMID:3049588 | involved in, IBA

GO term: cyanate catabolic process
The chemical reactions and pathways resulting in the breakdown of cyanate, NCO-, the anion of cyanic acid.
Identifier: GO:0009440
Synonyms: cyanate breakdown; cyanate catabolism; cyanate degradation
Parent terms: is a catabolic process
